GO term: metal-dependent deubiquitinase activity
Species: Mus musculus
Database: Gene Ontology annotations
Description: An metal-dependent isopeptidase activity that cleaves ubiquitin from a target protein to which it is conjugated.
Identifier: GO:0140492
Synonyms: metal-dependent ubiquitin-like hydrolase activity; metal-dependent ubiquitinyl-like hydrolase activity
Parent terms: is a metallopeptidase activity; is a deubiquitinase activity
Aspect: molecular function
Evidence codes: IBA biological aspect of ancestor; IDA direct assay; IEA electronic annotation; ISO sequence orthology; ISS sequence or structural similarity

Genes annotated directly (10):
- Brcc3 (BRCA1/BRCA2-containing complex, subunit 3): enables, IDA (has input Nlrp3; part of positive regulation of NLRP3 inflammasome complex assembly) PMID:23246432; ISS; IBA; IEA; 1 more
- Brcc3dc (BRCA1/BRCA2-containing complex, subunit 3, domain containing): enables, ISS; IBA; IEA; ISO
- Cops5 (COP9 signalosome subunit 5): enables, IBA; IEA; ISO
- Eif3f (eukaryotic translation initiation factor 3, subunit F): enables, IBA; IEA; ISO
- Eif3h (eukaryotic translation initiation factor 3, subunit H): enables, IBA; IEA; ISO
- Mpnd (MPN domain containing): enables, IBA
- Mysm1 (myb-like, SWIRM and MPN domains 1): enables, ISS; IEA; ISO
- Psmd14 (proteasome (prosome, macropain) 26S subunit, non-ATPase, 14): enables, ISS; IBA; IEA; ISO
- Stambp (STAM binding protein): enables, IEA
- Stambpl1 (STAM binding protein like 1): enables, IEA
